Disease: Klinefelter syndrome
Species: Homo sapiens
Database: Rat Genome Database disease ontology annotations
Description: A chromosomal duplication syndrome that is characterized by infertility and that has material basis in an extra X chromosome in cells in men.
Identifier: DOID:1921
Synonyms: 47, XXY; 48,XXYY syndrome; 49,XXXXY Syndrome; Hypogonadotropic Hypogonadism; Klinefelter's syndrome; Klinefelters syndrome
Parent terms: is a chromosomal duplication syndrome; is a hypogonadism; is a syndrome; is a Sex Chromosome Disorders of Sex Development
Evidence codes: IAGP association of genotype and phenotype

Genes annotated directly (27):
- POLR3B (RNA polymerase III subunit B): IAGP from ClinVar PMID:22036172; IAGP from ClinVar PMID:27512013
- NHLH2 (nescient helix-loop-helix 2): IAGP from ClinVar PMID:25741868
- FGF8 (fibroblast growth factor 8): IAGP from ClinVar PMID:25741868
- FOXA2 (forkhead box A2): IAGP from ClinVar PMID:25741868
- LHB (luteinizing hormone subunit beta): IAGP from ClinVar PMID:28492532
- PLXNA3 (plexin A3): IAGP from ClinVar PMID:28492532
- POU6F2 (POU class 6 homeobox 2): IAGP from ClinVar PMID:25741868
- HS6ST1 (heparan sulfate 6-O-sulfotransferase 1): IAGP from ClinVar PMID:21700882; IAGP from ClinVar PMID:25741868
- SOX11 (SRY-box transcription factor 11): IAGP from ClinVar PMID:25741868
- SPRY4 (sprouty RTK signaling antagonist 4): IAGP from ClinVar PMID:25741868
- GNRHR (gonadotropin releasing hormone receptor): IAGP from ClinVar PMID:10999776; IAGP from ClinVar PMID:25741868
- PROK2 (prokineticin 2): IAGP from ClinVar PMID:17054399; IAGP from ClinVar PMID:25741868
- PNPLA6 (patatin like domain 6, lysophospholipase): IAGP from ClinVar PMID:25033069
- FGFR1 (fibroblast growth factor receptor 1): IAGP from ClinVar; IAGP from ClinVar PMID:11297579; IAGP from ClinVar PMID:12627230; 4 more
- ANOS1 (anosmin 1): IAGP from ClinVar PMID:11297579; IAGP from ClinVar PMID:23533228; IAGP from ClinVar PMID:25741868
- SIN3A (SIN3 transcription regulator family member A): IAGP from ClinVar PMID:25741868
- IL17RD (interleukin 17 receptor D): IAGP from ClinVar PMID:25741868
- TACR3 (tachykinin receptor 3): IAGP from ClinVar PMID:20194706; IAGP from ClinVar PMID:25636053; IAGP from ClinVar PMID:25741868
- GNRH1 (gonadotropin releasing hormone 1): IAGP from ClinVar PMID:19567835; IAGP from ClinVar PMID:25741868
- KISS1R (KISS1 receptor): IAGP from ClinVar PMID:25741868
- PROKR2 (prokineticin receptor 2): IAGP from ClinVar PMID:16537498; IAGP from ClinVar PMID:17054399; IAGP from ClinVar PMID:18559922
- CHD7 (chromodomain helicase DNA binding protein 7): IAGP from ClinVar PMID:25741868
- WDR11 (WD repeat domain 11): IAGP from ClinVar PMID:25741868; IAGP from ClinVar PMID:28492532
- KLB (klotho beta): IAGP from ClinVar PMID:28492532
- SEMA3F (semaphorin 3F): IAGP from ClinVar PMID:25741868
- LGR4 (leucine rich repeat containing G protein-coupled receptor 4): IAGP from ClinVar PMID:25741868
- TAC3 (tachykinin precursor 3): IAGP from ClinVar PMID:16199547

Genes annotated directly: IAGP from ClinVar (4):
- CCDC141 (coiled-coil domain containing 141)
- BBIP1 (BBSome interacting protein 1)
- NLGN3 (neuroligin 3)
- LEPR (leptin receptor)
